Compound: Takinib
Species: Homo sapiens
Database: Probes & Drugs

Targets (4):
- IRAK1 (interleukin 1 receptor associated kinase 1): inhibitor; biochemical pActivity 6.41
- MAP3K7 (mitogen-activated protein kinase kinase kinase 7): inhibitor; biochemical pActivity 8.02
- CLK2 (CDC like kinase 2): inhibitor; biochemical pActivity 6.37
- IRAK4 (interleukin 1 receptor associated kinase 4): inhibitor; biochemical pActivity 6.92
